microRNA set: glutathione transmembrane transport (GO:0034775)
Species: Mus musculus
Database: miEAA, GO Annotations indirect mature

microRNAs (26):
- mmu-let-7b-5p
- mmu-miR-124-3p
- mmu-miR-1264-3p
- mmu-miR-181a-5p
- mmu-miR-297b-3p
- mmu-miR-301b-3p
- mmu-miR-30e-5p
- mmu-miR-329-3p
- mmu-miR-340-5p
- mmu-miR-342-3p
- mmu-miR-344d-3p
- mmu-miR-344e-3p
- mmu-miR-362-3p
- mmu-miR-377-3p
- mmu-miR-410-3p
- mmu-miR-425-5p
- mmu-miR-466a-3p
- mmu-miR-466d-3p
- mmu-miR-466e-3p
- mmu-miR-466i-3p
- mmu-miR-466l-3p
- mmu-miR-466n-3p
- mmu-miR-467g
- mmu-miR-511-3p
- mmu-miR-669m-3p
- mmu-miR-760-5p
